Phosphonoacetic acid
Homo sapiens, Probes & Drugs

Targets (9):
- BLM (BLM RecQ like helicase): biochemical pActivity 4.6
- HPGD (15-hydroxyprostaglandin dehydrogenase): biochemical pActivity 4.5
- KMT2A (lysine methyltransferase 2A): biochemical pActivity 4.7
- LMNA (lamin A/C): biochemical pActivity 6.4
- MEN1 (menin 1): biochemical pActivity 4.7
- NFO: biochemical pActivity 6.45
- PTPN11 (protein tyrosine phosphatase non-receptor type 11): biochemical pActivity 6.55
- TDP1 (tyrosyl-DNA phosphodiesterase 1): biochemical pActivity 4.2
- TSHR (thyroid stimulating hormone receptor): biochemical pActivity 7.4
